# QSER1

Organism: Homo sapiens
Source: miEAA, NPInter precursor

microRNAs (3):
hsa-mir-24-1, hsa-mir-206, hsa-mir-29c
